GO term: D-alanine transmembrane transport
Species: Canis lupus familiaris
Database: Gene Ontology annotations
Description: The process in which D-alanine, the D-enantiomer of 2-aminopropanoic acid,  is transported across a lipid bilayer, from one side of a membrane to the other by means of some agent such as a transporter or pore.
Identifier: GO:0042941
Parent terms: is a amino acid transmembrane transport; is a alanine transport; is a D-amino acid transport; is a carboxylic acid transmembrane transport
Aspect: biological process
Evidence codes: IBA biological aspect of ancestor; IEA electronic annotation

Genes annotated directly (1):
- SLC7A10 (solute carrier family 7 member 10): involved in, IBA; IEA
